Organism: Mus musculus
Source: MSigDB 2026.2.Mm, Mammalian Phenotype Ontology

Members (129):
Rnf115 Tnf Dusp22 Icos Zg16 Lyn Pacsin1 Peli1 Irf1 Hcfc2 Pilrb1 Xaf1 Il12b Stat1 Muc5ac Tnk2 Tmem268 Ccr1 Il2 Hectd3 Tnfrsf10b Otud1 Mst1r Wwp2 Il12a
Lsm3 Gimap5 Cd19 Usp49 Mmp9 Nkg7 Il4ra Stx11 Pcsk1 Dhx58 Ddx60 Socs1 Il10ra Stat4 Tmem106a Trim13 Lta Prf1 Rasal3 Ifi204 Usp18 Ccl2 Irf7 Lrrc55os Unc93b1
Il10 Oasl1 Irf3 Usp21 Cd28 Pip4k2c Trim41 Map3k14 Trpm2 Pld4 Rsad2 Ube2s Sting1 Snrnp40 Trp53 Trim38 Foxp3 Gpr183 Ifnl3 Ddx46 Trim65 Zcchc3 Nod2 Marchf5 Usp20
Pik3cd Cd44 Klra17 Trim35 Siglech Il18 Zranb1 Ptpn6 Vav1 Sirt3 Irak4 Cxcl16 Flt3 Parp9 Nfil3 Rnf122 Tlr7 Irgm1 Klra8 Riox2 Ccdc50 Znfx1 Il18bp Adar Dusp1
Mavs Ace2 Irf9 Il27ra Bpi Ifng Atf2 Gnai2 Il12rb1 Ifngr1 Mta2 Lrrc8e Zc3h12c Copg1 Marchf2 Ramp1 Cav1 Cgas 1700016L21Rik Samsn1 Polg Socs2 Ifnb1 Ticam1 Rab27a
Igtp Rhbdd3 Lgals3bp Zdhhc1

Gene list: MP_ABNORMAL_CIRCULATING_INTERFERON_LEVEL
anomaly in the amount in the blood of proteins secreted by vertebrate cells in response to a wide variety of inducers; they confer resistance against many different viruses, inhibit proliferation of normal and malignant cells, impede multiplication of intracellular parasites, enhance macrophage and granulocyte phagocytosis, augment natural killer cell activity, and show several other immunomodulatory functions
Exact source: MP:0008548
